Organism: Homo sapiens
Source: DisGeNET, all sources
Class: Disease or Syndrome

Score 0.3 or more (11):
HBB, NFE2L2, HP, TNF, VCAM1, CACNA1C, CAD, DHODH, HMOX1, NPPB, UMPS

Score 0.1 to 0.3 (35):
- HBG2 (hemoglobin subunit gamma 2)
- SPTA1 (spectrin alpha, erythrocytic 1)
- BCL11A (BCL11 transcription factor A)
- HBE1 (hemoglobin subunit epsilon 1)
- UGT1A10 (UDP glucuronosyltransferase family 1 member A10)
- UGT1A8 (UDP glucuronosyltransferase family 1 member A8)
- UGT1A7 (UDP glucuronosyltransferase family 1 member A7)
- UGT1A6 (UDP glucuronosyltransferase family 1 member A6)
- UGT1A4 (UDP glucuronosyltransferase family 1 member A4)
- UGT1A5 (UDP glucuronosyltransferase family 1 member A5)
- UGT1A9 (UDP glucuronosyltransferase family 1 member A9)
- UGT1A3 (UDP glucuronosyltransferase family 1 member A3)
- CD34 (CD34 molecule)
- EDN1 (endothelin 1)
- G6PD (glucose-6-phosphate dehydrogenase)
- GABPA (GA binding protein transcription factor subunit alpha)
- HBA1 (hemoglobin subunit alpha 1)
- HBA2 (hemoglobin subunit alpha 2)
- HBG1 (hemoglobin subunit gamma 1)
- MCC (MCC regulator of Wnt signaling pathway)
- MTHFR (methylenetetrahydrofolate reductase)
- MUC4 (mucin 4, cell surface associated)
- MYB (MYB proto-oncogene, transcription factor)
- PGF (placental growth factor)
- SELP (selectin P)
- NPRL3 (NPR3 like, GATOR1 complex subunit)
- RABEP1 (rabaptin, RAB GTPase binding effector protein 1)
- UBIAD1 (UbiA prenyltransferase domain containing 1)
- UGT1A1 (UDP glucuronosyltransferase family 1 member A1)
- SORCS2 (sortilin related VPS10 domain containing receptor 2)
- ARAP1 (ArfGAP with RhoGAP domain, ankyrin repeat and PH domain 1)
- OR51B5 (olfactory receptor family 51 subfamily B member 5)
- OR51I2 (olfactory receptor family 51 subfamily I member 2)
- LINC01847 (long independently transcribed non-coding RNA 1847)
- RN7SL263P (RNA, 7SL, cytoplasmic 263, pseudogene)

Score below 0.1, mostly text-mined (387):
NOS3, F5, HBS1L, ALB, HPX, RHCE, SCD, MBL2, RHD, SELL, VWF, APOL1, CAT, CSF3, EPO, F2, F3, BCAM, REN, VEGFA, HAMP, CCR5, HIF1A, HLA-DRB1, IL1B,
IL6, CXCL8, SERPINE1, SCT, SELE, UGT1A, HPGDS, ABO, CSF2, CYP2D6, FUT1, GSTT1, IFNG, IGF1, IL4, MIPEP, PSMA7, CCL2, SOD2, TBX6, TGFB1, TRV-AAC1-4, KLF1, DLL3, SLCO6A1,
GSTK1, ADCY6, ADRA1D, ADRB2, AGER, AGT, AKT1, ANGPT2, ANXA1, ANXA5, APOB, ATP2A2, VPS51, CAPN1, RUNX2, CD14, CD38, CD59, COMT, CTLA4, CYP2C19, DECR1, FCGR3B, GCH1, GSTM1,
GSTP1, HBD, HLA-DQB1, ICAM4, IGFBP3, IL1A, IL10, IL18, CXCL10, LCN2, MPO, MYH9, NT5E, PPBP, PRKAR1A, THBD, THBS1, TNFRSF1A, PDE5A, MBTPS1, SPHK1, KL, RAPGEF5, ADAMTS13, KDM1A,
SAR1A, SCD5, ANTXR1, HES7, RBM45, MIR144, PLF, ABCA1, ACHE, ACP5, ACP3, ADA, ADCY9, ADORA2B, AKT2, ALAS2, ALOX5, AMBP, AMH, BIRC2, BIRC3, APOA1, APOE, FAS, ABCC6,
ARG1, ARR3, ASS1, ATP2B4, AVPR1A, BAX, BDNF, BRCA1, BTK, CALM1, CALM2, CALM3, CASP1, CASP3, CASR, CBS, KRIT1, CD1A, CD1B, CD1C, CD6, CD19, CD28, CD36, CD40LG,
CD47, CD63, CDA, CTSC, CHIT1, CHM, CLCN7, CCR4, COL4A1, COX8A, CLDN3, CRK, CRP, CRYZ, MAPK14, CST3, CTSK, CXADR, CYBB, CD55, ACE, CYB5R3, DNASE1, DRD2, DRD3,
ATN1, S1PR1, EGR1, ELANE, ELAVL2, EPAS1, ETFA, FAAH, FCGR2A, FCGR3A, FDPS, FES, FH, FKBP4, FOXO3, FOS, FOSB, MTOR, FUCA2, ACKR1, GAD1, GAPDH, GH1, CBLIF, NR3C1,
CXCL1, GSR, GTF2I, GYPA, GZMM, SERPIND1, HEXA, CFH, HFE, HLA-A, HLA-E, HLA-G, HMGB1, HMGCR, HSP90AA1, ICAM1, IGF1R, IL2, IL5, CXCR2, IL17A, IMPA1, INSIG1, ITGA4, ITGAL,
ITGB2, JUN, JUNB, JUND, KCNN4, KLRC3, KRT12, LAMC2, LCAT, LDLR, LFNG, LGALS3, LTB, LYZ, SMAD1, SMAD2, MAP6, MCL1, MFGE8, MST1R, MUC1, MYH2, NGF, NHS, GNE,
NOS1, OAT, OLR1, OXCT1, P2RY6, P4HB, PAPPA, PER1, PF4, ABCB1, SERPINA1, PLA2G1B, PLA2G2A, PLA2G4A, PLG, PLXNA2, PON1, PON3, PPARA, PPARG, PRKCA, PRKCB, MAPK1, MAPK8, PRNP,
PTH, PTX3, MOK, ROS1, RPS19, RYR1, SCN2A, CCL5, CCL7, CX3CL1, SFTPD, SLC12A4, SLC14A1, SLCO1A2, SMPD1, SPG7, SPRR2A, SPTBN1, TRIM21, TAC1, TACR1, TALDO1, PRDX2, TFPI, KLF10,
TIE1, TK2, TLR2, SLC35A2, UGT2B7, TRPV1, EOS, HBFQTL2, AIMP2, AKAP1, BRAP, PLA2G6, TNFSF14, TNFRSF6B, PROZ, APLN, PER2, ZPR1, MBD2, TRPA1, ZFYVE9, LIPG, GRAP2, GDF15, APOBEC3B,
PIEZO1, KEAP1, TNFSF15, NR1I3, CEBPZ, LPCAT3, TRIM13, KAT5, AHSA1, DMRT2, HPSE, SPIN1, CBX3, SMUG1, DIANPH, CLDN15, RNF19A, POLDIP2, SLC17A5, HAVCR1, IL37, ICOS, AHSP, PRRX2, CPVL,
CHD7, UGGT1, CDH23, NOD2, CPLANE1, LIN28A, CAMKMT, LPCAT1, MPIG6B, HOPX, KRT90P, KRT88P, RSPH1, LRSAM1, PRRT2, NLRP3, GALNT13, APOA5, RIPPLY2, MESP2, BEAN1, OR10A4, NANOS1, SKA2, VHLL,
LINC01194, MIR214, MIR301A, MIR326, CXADRP1, NCF1, CCR2, MIR454, CD24, LOC102724560, LOC107987479, HBB-LCR

Disease: Anemia, Sickle Cell
UMLS: C0002895
